Disease: thrombosis
Species: Rattus norvegicus
Database: Rat Genome Database disease ontology annotations
Description: A vascular disease caused by the formation of a blood clot inside a blood vessel, obstructing the flow of blood through the circulatory system.
Identifier: DOID:0060903
Synonyms: Blood Clot; Blood Clots; Thromboses; Thrombus
Parent terms: is a vascular disease; is a Embolism and Thrombosis
Child terms with annotated genes: heparin cofactor II deficiency (2); coronary thrombosis (3); Arterial Thrombosis (13); Venous Thrombosis (87); Intracranial Embolism and Thrombosis (24)
Evidence codes: IAGP association of genotype and phenotype; IDA direct assay; IEP expression pattern; IMP mutant phenotype; ISO sequence orthology

Genes annotated directly (70):
- Thbd (thrombomodulin): ISO from CTD PMID:11132655; ISO from ClinVar PMID:25741868
- Agt (angiotensinogen): ISO from CTD PMID:11881036
- Sirt1 (sirtuin 1): ISO from CTD PMID:25339356
- Serpine1 (serpin family E member 1): ISO from CTD PMID:12677255; ISO from ClinVar PMID:25741868; ISO PMID:7495343 | susceptibility, ISO PMID:17469143
- Selp (selectin P): ISO from CTD PMID:10544909
- Tnf (tumor necrosis factor): ISO from CTD PMID:19691487
- Cd40lg (CD40 ligand): ISO PMID:21914625 | susceptibility, ISO PMID:15306157 | treatment, IDA PMID:27085896
- F10 (coagulation factor X): ISO from CTD PMID:1279834
- Ptgs2 (prostaglandin-endoperoxide synthase 2): ISO from CTD PMID:20350286
- Vtn (vitronectin): ISO PMID:15069014
- Cd2 (Cd2 molecule): ISO from CTD PMID:16932337
- Ptger3 (prostaglandin E receptor 3): ISO from CTD PMID:17242161
- Crp (C-reactive protein): ISO from CTD PMID:16931792
- Fcgr2a (Fc gamma receptor 2A): ISO from CTD PMID:11588041; ISO PMID:18983497; ISO PMID:20585032
- C5ar1 (complement C5a receptor 1): IMP PMID:11422211
- Vwf (von Willebrand factor): ISO from ClinVar PMID:12649144; ISO from CTD PMID:22352330 | treatment, IMP PMID:9504130
- Mmp9 (matrix metallopeptidase 9): ISO PMID:20616161
- Jak2 (Janus kinase 2): IAGP PMID:22467227
- Apoh (apolipoprotein H): IDA PMID:24642748
- Plau (plasminogen activator, urokinase): IEP PMID:20016209; ISO from CTD PMID:12830724
- Serpinc1 (serpin family C member 1): ISO from CTD PMID:11132655; ISO PMID:12595305; ISO from ClinVar PMID:25741868 | treatment, IDA PMID:17293494
- F2r (coagulation factor II (thrombin) receptor): ISO PMID:14529396
- F2 (coagulation factor II, thrombin): IDA PMID:22402172; ISO from CTD PMID:10064001; ISO PMID:21070754; 1 more | treatment, IEP PMID:17293494; ISO PMID:15039280
- Plat (plasminogen activator, tissue type): ISO from CTD PMID:12677255
- Mertk (MER proto-oncogene, tyrosine kinase): ISO from CTD PMID:15130911; ISO PMID:15130911
- Bdkrb2 (bradykinin receptor B2): ISO from CTD PMID:16514058
- Lrp8 (LDL receptor related protein 8): ISO PMID:21119114
- Epo (erythropoietin): ISO from CTD PMID:14979412
- Klkb1 (kallikrein B1): ISO from CTD PMID:25339356
- Pik3cb (phosphatidylinositol-4,5-bisphosphate 3-kinase, catalytic subunit beta): IMP PMID:15834429
- Klf4 (KLF transcription factor 4): ISO from CTD PMID:25339356
- Mas1 (MAS1 proto-oncogene, G protein-coupled receptor): ISO from CTD PMID:25339356
- Tyro3 (TYRO3 protein tyrosine kinase): ISO from CTD PMID:15733062; ISO PMID:15733062
- Itgam (integrin subunit alpha M): ISO PMID:26411420
- Cd40 (CD40 molecule): ISO PMID:21914625
- Flt3 (Fms related receptor tyrosine kinase 3): ISO from CTD PMID:16932337
- Spta1 (spectrin, alpha, erythrocytic 1): ISO PMID:9845553
- F5 (coagulation factor V): ISO PMID:11110695; ISO from CTD PMID:11132655; ISO PMID:16549134; 1 more
- Fut4 (fucosyltransferase 4): ISO from CTD PMID:16932337
- Hgf (hepatocyte growth factor): ISO from CTD PMID:15367830
- P2ry1 (purinergic receptor P2Y1): ISO from CTD PMID:17334511
- Fgb (fibrinogen beta chain): susceptibility, ISO PMID:17469143
- Gas6 (growth arrest specific 6): ISO from CTD PMID:11175853
- Mmp1 (matrix metallopeptidase 1): ISO PMID:20616161
- Tbxas1 (thromboxane A synthase 1): IDA PMID:12384182
- Adamts13 (ADAM metallopeptidase with thrombospondin type 1 motif, 13): ISO from ClinVar PMID:25741868
- F12 (coagulation factor XII): ISO from ClinVar PMID:25741868
- F13b (coagulation factor XIII B chain): ISO from ClinVar PMID:25741868
- Proc (protein C, inactivator of coagulation factors Va and VIIIa): ISO from CTD PMID:11132655; ISO from ClinVar PMID:25741868 | treatment, ISO PMID:8073406
- Ace2 (angiotensin converting enzyme 2): treatment, IDA PMID:20111697
- Pde3a (phosphodiesterase 3A): ISO from CTD PMID:17482796
- Fga (fibrinogen alpha chain): ISO from CTD PMID:8473507
- Vkorc1 (vitamin K epoxide reductase complex, subunit 1): ISO from CTD PMID:29581108
- Itga2 (integrin subunit alpha 2): ISO PMID:14563646 | susceptibility, ISO PMID:12412731
- Pros1 (protein S): ISO from CTD PMID:10706858; ISO from ClinVar PMID:25741868
- F9 (coagulation factor IX): ISO from CTD PMID:1279834
- Pf4 (platelet factor 4): ISO from CTD PMID:11588041
- Cyp3a9 (cytochrome P450, family 3, subfamily a, polypeptide 9): ISO from CTD PMID:16754899
- Kng1 (kininogen 1): ISO from ClinVar PMID:25741868
- Gucy1a1 (guanylate cyclase 1 soluble subunit alpha 1): ISO from CTD PMID:24213632
- Gp1ba (glycoprotein Ib platelet subunit alpha): ISO from CTD PMID:17334511
- Hmox1 (heme oxygenase 1): ISO PMID:15242554; ISO from CTD PMID:19168058
- Il10 (interleukin 10): ISO PMID:12765335
- Cyp2c6 (cytochrome P450, family 2, subfamily C, polypeptide 6): ISO from CTD PMID:20978260
- P2ry12 (purinergic receptor P2Y12): IMP PMID:19692114; ISO PMID:12897207; ISO from CTD PMID:17334511
- F11 (coagulation factor XI): ISO PMID:22633531 | susceptibility, ISO PMID:19583818
- F3 (coagulation factor III, tissue factor): ISO from CTD PMID:11858183; ISO PMID:9153543
- Podxl (podocalyxin-like): ISO from CTD PMID:22016802
- Hrg (histidine-rich glycoprotein): ISO PMID:9414276
- Mmp3 (matrix metallopeptidase 3): ISO PMID:20616161

Shown not to apply (4):
- Fcgr2a : no association, ISO PMID:9002937
- F2 : no association, ISO PMID:12632020
- Mthfr (methylenetetrahydrofolate reductase)
- Serpine1 : no association, ISO PMID:12632020

Further genes annotated to more specific terms (75):
- Cbs (cystathionine beta synthase)
- Eif4g3 (eukaryotic translation initiation factor 4 gamma, 3)
- Aqp4 (aquaporin 4)
- Habp2 (hyaluronan binding protein 2)
- Stag2 (STAG2 cohesin complex component)
- Tlr2 (toll-like receptor 2)
- Kcna1 (potassium voltage-gated channel subfamily A member 1)
- Tbxa2r (thromboxane A2 receptor)
- Tfpi (tissue factor pathway inhibitor)
- Gp6 (glycoprotein 6)
- Kif11 (kinesin family member 11)
- Vegfa (vascular endothelial growth factor A)
- Gsn (gelsolin)
- Nrp1 (neuropilin 1)
- Npr2 (natriuretic peptide receptor 2)
- Aqp1 (aquaporin 1)
- Vegfb (vascular endothelial growth factor B)
- Apoe (apolipoprotein E)
- Il1a (interleukin 1 alpha)
- Fn1 (fibronectin 1)
- Mbl2 (mannose binding lectin 2)
- Mefv (MEFV innate immunity regulator, pyrin)
- Ccl2 (C-C motif chemokine ligand 2)
- F13a1 (coagulation factor XIII A1 chain)
- F7 (coagulation factor VII)
- Mme (membrane metallo-endopeptidase)
- Mmp14 (matrix metallopeptidase 14)
- Apoa1 (apolipoprotein A1)
- Hp (haptoglobin)
- Plg (plasminogen)
- Vcam1 (vascular cell adhesion molecule 1)
- Nos3 (nitric oxide synthase 3)
- Il17a (interleukin 17A)
- Il6 (interleukin 6)
- Pik3ca (phosphatidylinositol-4,5-bisphosphate 3-kinase, catalytic subunit alpha)
- Il1b (interleukin 1 beta)
- Pigm (phosphatidylinositol glycan anchor biosynthesis, class M)
- Cxcl6 (C-X-C motif chemokine ligand 6)
- Serpina5 (serpin family A member 5)
- Comt (catechol-O-methyltransferase)
- Fbn2 (fibrillin 2)
- Serpind1 (serpin family D member 1)
- Sptlc1 (serine palmitoyltransferase, long chain base subunit 1)
- Kcnj10 (potassium inwardly-rectifying channel, subfamily J, member 10)
- Gpx1 (glutathione peroxidase 1)
- Csf2 (colony stimulating factor 2)
- Cd46 (CD46 molecule)
- Pecam1 (platelet and endothelial cell adhesion molecule 1)
- Ttn (titin)
- Itga2b (integrin subunit alpha 2b)
- Fgf2 (fibroblast growth factor 2)
- Ppbp (pro-platelet basic protein)
- Kdr (kinase insert domain receptor)
- Serpinf1 (serpin family F member 1)
- Gpx3 (glutathione peroxidase 3)
- Igf1r (insulin-like growth factor 1 receptor)
- Stxbp2 (syntaxin binding protein 2)
- Il18 (interleukin 18)
- Xdh (xanthine dehydrogenase)
- Slc38a8 (solute carrier family 38, member 8)
- Serpina10 (serpin family A member 10)
- F8 (coagulation factor VIII)
- Pon1 (paraoxonase 1)
- Mthfr (methylenetetrahydrofolate reductase)
- Il1rn (interleukin 1 receptor antagonist)
- Mir223 (microRNA 223)
- Flna (filamin A)
- Gp1bb (glycoprotein Ib platelet subunit beta)
- RT1-CE13 (RT1 class I, locus CE13)
- Usp7 (ubiquitin specific peptidase 7)
- Hif1a (hypoxia inducible factor 1 subunit alpha)
- Itgb3 (integrin subunit beta 3)
- Kat6a (lysine acetyltransferase 6A)
- Mmp2 (matrix metallopeptidase 2)
- Kl (Klotho)
